Compound: PD226422
Species: Homo sapiens
Database: Probes & Drugs

Targets (8):
- CYP2C9 (cytochrome P450 family 2 subfamily C member 9): biochemical pActivity 5.05
- CYP3A4 (cytochrome P450 family 3 subfamily A member 4): biochemical pActivity 5.0
- CYP2C19 (cytochrome P450 family 2 subfamily C member 19): biochemical pActivity 5.35
- ALDH1A1 (aldehyde dehydrogenase 1 family member A1): biochemical pActivity 4.4
- LMNA (lamin A/C): biochemical pActivity 4.45
- CYP1A2 (cytochrome P450 family 1 subfamily A member 2): biochemical pActivity 5.6
- HSD17B10 (hydroxysteroid 17-beta dehydrogenase 10): biochemical pActivity 4.7
- HPGD (15-hydroxyprostaglandin dehydrogenase): biochemical pActivity 4.55
